Organism: Homo sapiens
Source: miEAA, miRPathDB GO Biological process mature

microRNAs (138):
hsa-miR-218-5p, hsa-miR-6870-5p, hsa-miR-25-3p, hsa-miR-518d-3p, hsa-let-7a-5p, hsa-miR-132-3p, hsa-miR-199a-5p, hsa-miR-17-3p, hsa-miR-625-3p, hsa-miR-191-5p, hsa-miR-145-5p, hsa-miR-124-3p, hsa-miR-518c-3p, hsa-miR-486-3p, hsa-miR-17-5p, hsa-miR-34c-5p, hsa-miR-1180-3p, hsa-miR-183-5p, hsa-miR-615-3p, hsa-miR-892b, hsa-miR-92a-3p, hsa-miR-494-3p, hsa-miR-30b-5p, hsa-miR-148a-3p, hsa-miR-26a-5p,
hsa-miR-155-5p, hsa-miR-423-5p, hsa-miR-98-5p, hsa-miR-125b-5p, hsa-miR-128-3p, hsa-miR-149-5p, hsa-miR-125a-5p, hsa-miR-206, hsa-miR-652-3p, hsa-miR-221-3p, hsa-miR-6805-5p, hsa-miR-205-5p, hsa-miR-200a-3p, hsa-miR-101-5p, hsa-miR-203a-3p, hsa-miR-30d-5p, hsa-miR-130b-3p, hsa-miR-29a-3p, hsa-miR-6730-3p, hsa-miR-100-5p, hsa-miR-103a-3p, hsa-miR-31-5p, hsa-miR-199a-3p, hsa-miR-21-5p, hsa-miR-3660,
hsa-miR-32-5p, hsa-miR-451a, hsa-miR-29b-3p, hsa-let-7c-5p, hsa-miR-20a-5p, hsa-miR-503-5p, hsa-miR-93-5p, hsa-miR-27a-3p, hsa-miR-222-3p, hsa-miR-101-3p, hsa-miR-200c-3p, hsa-miR-26b-5p, hsa-miR-3201, hsa-miR-133b, hsa-miR-34a-3p, hsa-miR-424-5p, hsa-miR-19a-3p, hsa-miR-223-3p, hsa-miR-99a-5p, hsa-miR-429, hsa-miR-452-5p, hsa-miR-574-3p, hsa-miR-744-5p, hsa-miR-182-5p, hsa-miR-15b-5p,
hsa-miR-212-3p, hsa-miR-92b-3p, hsa-miR-423-3p, hsa-miR-181b-5p, hsa-miR-543, hsa-miR-625-5p, hsa-miR-138-5p, hsa-miR-152-3p, hsa-miR-4526, hsa-miR-324-3p, hsa-miR-141-3p, hsa-miR-193a-3p, hsa-miR-224-5p, hsa-miR-6789-5p, hsa-miR-30e-5p, hsa-miR-185-5p, hsa-miR-7-5p, hsa-miR-484, hsa-miR-641, hsa-miR-140-5p, hsa-miR-22-3p, hsa-miR-30c-5p, hsa-miR-18a-3p, hsa-miR-181c-5p, hsa-miR-200b-3p,
hsa-miR-646, hsa-miR-30a-5p, hsa-let-7b-5p, hsa-miR-16-5p, hsa-miR-4791, hsa-miR-214-3p, hsa-miR-107, hsa-miR-3617-5p, hsa-miR-505-5p, hsa-miR-6794-5p, hsa-miR-891b, hsa-miR-19b-3p, hsa-miR-331-3p, hsa-miR-193b-3p, hsa-miR-142-3p, hsa-miR-29c-3p, hsa-miR-18a-5p, hsa-miR-877-3p, hsa-miR-96-5p, hsa-miR-361-5p, hsa-miR-27b-3p, hsa-miR-497-5p, hsa-miR-146a-5p, hsa-miR-34a-5p, hsa-miR-15a-5p,
hsa-miR-186-5p, hsa-miR-4723-5p, hsa-miR-6716-3p, hsa-miR-181a-5p, hsa-miR-130a-3p, hsa-miR-541-5p, hsa-miR-6838-5p, hsa-miR-126-3p, hsa-miR-106b-5p, hsa-miR-487b-3p, hsa-miR-92a-2-5p, hsa-miR-4716-3p, hsa-miR-195-5p

microRNA set: cellular protein metabolic process
